microRNA set: GO0042448 progesterone metabolic process
Species: Homo sapiens
Database: miEAA, miRWalk GO mature

microRNAs (14):
hsa-miR-192-5p, hsa-miR-324-3p, hsa-miR-93-3p, hsa-miR-1229-3p, hsa-miR-106b-5p, hsa-miR-106a-5p, hsa-miR-193b-3p, hsa-miR-335-5p, hsa-let-7f-5p, hsa-miR-98-5p, hsa-miR-19b-3p, hsa-miR-23b-3p, hsa-miR-215-5p, hsa-miR-155-5p
